Organism: Rattus norvegicus
Source: Gene Ontology annotations
Aspect: molecular function
Evidence codes: EXP inferred from experiment; IEA electronic annotation; ISO sequence orthology; ISS sequence or structural similarity

Genes annotated directly (4):
- Cybb (cytochrome b-245 beta chain): enables, IEA; ISO
- Nox1: enables, EXP PMID:10485709; EXP PMID:25228390; IEA; ISO
- Nox3: enables, ISS; IEA; ISO
- Nox4: enables, EXP PMID:15322091; EXP PMID:16135519; ISO

GO term: superoxide-generating NADPH oxidase activity
Catalysis of the reaction: NADPH + 2 O2 = H+ + NADP+ + 2 superoxide.
Identifier: GO:0106292
Parent terms: is a superoxide-generating NAD(P)H oxidase activity
